Organism: Homo sapiens
Source: Enrichr library Rare Diseases GeneRIF Gene Lists
Set type: genes associated with a disease
Resource: https://www.ncbi.nlm.nih.gov/gene/about-generif

Genes (14):
CDSN, CHST8, CSTA, DPP4, DSG1, IL36G, JUP, KLK5, MSMO1, PDCD1, RAG2, SPINK5, TGM5, TP53

Gene list: Exfoliative dermatitis
